GO term: protein localization to bicellular tight junction
Species: Bos taurus
Database: Gene Ontology annotations
Description: A process in which a protein is transported to, or maintained in, a location within a bicellular tight junction.
Identifier: GO:1902396
Synonyms: protein localisation in tight junction; protein localisation to tight junction; protein localization in tight junction
Parent terms: is a protein localization to cell-cell junction
Aspect: biological process
Evidence codes: IEA electronic annotation

Genes annotated directly (3):
- ACTG1 (actin gamma 1): involved in, IEA
- CDH5 (cadherin 5): involved in, IEA
- F11R (F11 receptor): involved in, IEA
